# short stride length

Organism: Mus musculus
Source: Mouse Genome Informatics, Mammalian Phenotype annotations of single-gene genotypes

reduced average distance between steps

Genes whose perturbation gives this phenotype (71):
- p23-ST1: p23-ST1/p23-ST1 PMID:19924295
- Thoc2 (THO complex 2): Thoc2<em1Gecz>/Y PMID:38331934
- Tpp1 (tripeptidyl peptidase I): Tpp1<tm1Plob>/Tpp1<tm1Plob> PMID:18343701; Tpp1<tm1Plob>/Tpp1<tm1.1Plob> PMID:18343701
- Atp1a3 (ATPase, Na+/K+ transporting, alpha 3 polypeptide): Atp1a3<tm1Ute>/Atp1a3<+> PMID:25523819; Atp1a3<tm1Mika>/Atp1a3<+> PMID:30071271
- Tbc1d7 (TBC1 domain family, member 7): Tbc1d7<em1Hms>/Tbc1d7<em1Hms> PMID:35584673
- Park7 (Parkinson disease (autosomal recessive, early onset) 7): Park7<tm1Cai>/Park7<tm1Cai> PMID:18187333
- Kmt2d (lysine (K)-specific methyltransferase 2D): Kmt2d<bapa>/Kmt2d<bapa> PMID:30891914
- Selenop (selenoprotein P): Selenop<tm1Rfb>/Selenop<tm1Rfb> PMID:17311913
- Dnm2 (dynamin 2): Dnm2<tm2.1Ics>/Dnm2<+> PMID:32129442
- Prkn (parkin RBR E3 ubiquitin protein ligase): Prkn<tm1Roo>/Prkn<tm1Roo> PMID:17623040
- Hip1 (huntingtin interacting protein 1): Hip1<tm1Hay>/Hip1<tm1Hay> PMID:12839988
- Rac3 (Rac family small GTPase 3): Rac3<tm1Idc>/Rac3<tm1Idc> PMID:15964829
- Gnao1 (guanine nucleotide binding protein, alpha O): Gnao1<em1Rneu>/Gnao1<+> PMID:30682176; Gnao1<tm2Rneu>/Gnao1<+> PMID:30682176; Gnao1<em2Rneu>/Gnao1<+> PMID:31907305
- Psap (prosaposin): Psap<tm2Suz>/Psap<tm2Suz> PMID:11726558
- Atm (ataxia telangiectasia mutated): Atm<tm1Awb>/Atm<tm1Awb> PMID:8689683
- Pgam5 (phosphoglycerate mutase family member 5): Pgam5<tm1a(EUCOMM)Wtsi>/Pgam5<tm1a(EUCOMM)Wtsi> PMID:25222142
- Cacna1a (calcium channel, voltage-dependent, P/Q type, alpha 1A subunit): Cacna1a<tm2.1Kewa>/Cacna1a<tm2.1Kewa> PMID:23054835
- Epb41l3 (erythrocyte membrane protein band 4.1 like 3): Epb41l3<tm1.1Jglt>/Epb41l3<tm1.1Jglt> PMID:21966409
- Ndrg1 (N-myc downstream regulated gene 1): Ndrg1<em1Lxli>/Ndrg1<em1Lxli> PMID:35708320
- Hnrnph2 (heterogeneous nuclear ribonucleoprotein H2): Hnrnph2<em1Jpat>/Y PMID:37463454
- Pcdha9 (protocadherin alpha 9): Pcdha9<em1Zhxu>/Pcdha9<em1Zhxu> PMID:38467605; Pcdha9<em2Zhxu>/Pcdha9<em2Zhxu> PMID:38467605
- Dctn1 (dynactin 1): Dctn1<tm1Cai>/Dctn1<+> PMID:18094236
- Qki (quaking, KH domain containing RNA binding): Qki<qk-shk>/Qki<qk-shk> PMID:20506478
- Ctsf (cathepsin F): Ctsf<tm1Hap>/Ctsf<tm1Hap> PMID:16508006
- Vps13a (vacuolar protein sorting 13A): Vps13a<tm1Asan>/Vps13a<tm1Asan> PMID:15686477
- Kl (klotho): Kl<kl>/Kl<kl> PMID:9363890
- Rnd3 (Rho family GTPase 3): Rnd3<Gt(OST364657)Lex>/Rnd3<Gt(OST364657)Lex> PMID:21552537
- Gt(ROSA)26Sor (gene trap ROSA 26, Philippe Soriano): Gt(ROSA)26Sor<tm1(H1/tetO-RNAi:Fxn)Dhg>/Gt(ROSA)26Sor<+> PMID:29257745
- Ids (iduronate 2-sulfatase): Ids<tm1Muen>/Y PMID:16505002; Ids<tm1Eto>/Ids<tm1Eto> PMID:22704483
- Cplx2 (complexin 2): Cplx2<tm1Bros>/Cplx2<tm1Bros> PMID:12915444
- Dgkg (diacylglycerol kinase, gamma): Dgkg<tm1Yash>/Dgkg<tm1Yash> PMID:32033984
- Bckdk (branched chain ketoacid dehydrogenase kinase): Bckdk<Gt(OST79912)Lex>/Bckdk<Gt(OST79912)Lex> PMID:27912058
- Cav1 (caveolin 1, caveolae protein): Cav1<tm1Mls>/Cav1<tm1Mls> PMID:16750274
- Wdr81 (WD repeat domain 81): Wdr81<nur5>/Wdr81<nur5> PMID:23595742
- Prex2 (phosphatidylinositol-3,4,5-trisphosphate-dependent Rac exchange factor 2): Prex2<Gt(RRD186)Byg>/Prex2<Gt(RRD186)Byg> PMID:18334636
- Fxr1 (FMR1 autosomal homolog 1): Fxr1<tm1Dln>/Fxr1<tm1Dln> PMID:15128702
- Cfap276 (cilia and flagella associated protein 276): Cfap276<em1Fuxi>/Cfap276<em1Fuxi> PMID:31199454; Cfap276<em1Fuxi>/Cfap276<+> PMID:31199454; Cfap276<em2.1Fuxi>/Cfap276<+> PMID:32592472; 1 more
- Marveld1 (MARVEL (membrane-associating) domain containing 1): Marveld1<tm1.2Liy>/Marveld1<tm1.2Liy> PMID:30250269
- Dmd (dystrophin, muscular dystrophy): Dmd<mdx>/Y PMID:21893021; Dmd<mdx-5Cv>/Y PMID:21893021
- Hipk2 (homeodomain interacting protein kinase 2): Hipk2<tm1Ejh>/Hipk2<tm1Ejh> PMID:17159989
- Mecp2 (methyl CpG binding protein 2): Mecp2<tm1.1Bird>/Y PMID:20633611; Mecp2<em1Jlzn>/Y PMID:32469049; Mecp2<tm1Nlnd>/Y PMID:30402709; 1 more
- Mdga2 (MAM domain containing glycosylphosphatidylinositol anchor 2): Mdga2<Tg(Prnp-PFN1*G118V)838Kiaei>/Mdga2<+> PMID:28040732
- Hprt1 (hypoxanthine phosphoribosyltransferase 1): Hprt1<tm5(Camk2a-BACE1)Geno>/Y PMID:25100603; Hprt1<tm5(Camk2a-BACE1)Geno>/Hprt1<tm5(Camk2a-BACE1)Geno> PMID:25100603
- Hmbs (hydroxymethylbilane synthase): Hmbs<tm2Uam>/Hmbs<tm3Uam> PMID:8563760
- Kcnn2 (potassium intermediate/small conductance calcium-activated channel, subfamily N, member 2): Kcnn2<fri>/Kcnn2<fri> PMID:11442353
- Plcb4 (phospholipase C, beta 4): Plcb4<tm1Dwu>/Plcb4<tm1Dwu> PMID:9861037
- Aga (aspartylglucosaminidase): Aga<tm1Vk>/Aga<tm1Vk> PMID:9777961
- Grid2 (glutamate receptor, ionotropic, delta 2): Grid2<ho-Nancy>/Grid2<ho-Nancy> PMID:2400906; Grid2<ts3>/Grid2<ts3> PMID:25250835
- Ddhd2 (DDHD domain containing 2): Ddhd2<tm1Crv>/Ddhd2<tm1Crv> PMID:25267624
- Stub1 (STIP1 homology and U-Box containing protein 1): Stub1<tm1Cpat>/Stub1<tm1Cpat> PMID:24113144
- Tbp (TATA box binding protein): Tbp<tm1.1Xjl>/Tbp<+> PMID:24462098
- Ciz1 (CDKN1A interacting zinc finger protein 1): Ciz1<Gt(IST13830B6)Tigm>/Ciz1<Gt(IST13830B6)Tigm> PMID:27163549
- Immt (inner membrane protein, mitochondrial): Immt<Gt(AW0256)Wtsi>/Immt<+> PMID:36974636
- Npas3 (neuronal PAS domain protein 3): Npas3<tm1Slm>/Npas3<tm1Slm> PMID:15347806; Npas3<tm1Ewb>/Npas3<tm1Ewb> PMID:16190882
- Ankfy1 (ankyrin repeat and FYVE domain containing 1): Ankfy1<Gt(RRE069)Byg>/Ankfy1<+> PMID:28588446
- Kcnma1 (potassium large conductance calcium-activated channel, subfamily M, alpha member 1): Kcnma1<tm1Ruth>/Kcnma1<tm1Ruth> PMID:15194823; Kcnma1<tm1Rwa>/Kcnma1<tm1Rwa> PMID:15184377
- Cln3 (CLN3 lysosomal/endosomal transmembrane protein, battenin): Cln3<tm1.1Mem>/Cln3<tm1.1Mem> PMID:12374761
- Mcoln1 (mucolipin 1): Mcoln1<tm1Sasl>/Mcoln1<tm1Sasl> PMID:17924347
- Slc6a3 (solute carrier family 6 (neurotransmitter transporter, dopamine), member 3): Slc6a3<tm1Mca>/Slc6a3<tm1Mca> PMID:12617953
- Arsa (arylsulfatase A): Arsa<tm1Gie>/Arsa<tm1Gie> PMID:10505624
- Glra1 (glycine receptor, alpha 1 subunit): Glra1<tm1Betz>/Glra1<tm1Betz> PMID:17114051
- Atp2b1 (ATPase, Ca++ transporting, plasma membrane 1): Atp2b1<Tg(Thy1-CHMP2B*)1Rene>/Atp2b1<Tg(Thy1-CHMP2B*)1Rene> PMID:27329763
- Vdr (vitamin D (1,25-dihydroxyvitamin D3) receptor): Vdr<tm1Ska>/Vdr<tm1Ska> PMID:15639181
- Sgce (sarcoglycan, epsilon): Sgce<Gt(148G1)Cmhd>/Sgce<+> PMID:27890709
- Glrb (glycine receptor, beta subunit): Glrb<spa>/Glrb<spa>
- Gdap1 (ganglioside-induced differentiation-associated-protein 1): Gdap1<tm1.2Geno>/Gdap1<tm1.2Geno> PMID:25860513
- Atp13a2 (ATPase type 13A2): Atp13a2<tm1Pjsch>/Atp13a2<tm1Pjsch> PMID:23393156
- Fzd4 (frizzled class receptor 4): Fzd4<tm1Nat>/Fzd4<tm1Nat> PMID:11425903
- Spast (spastin): Spast<tm1.1Jme>/Spast<tm1.1Jme> PMID:17101632
- Htt (huntingtin): Htt<tm1Mfc>/Htt<tm1Mfc> PMID:12926013; Htt<tm2Detl>/Htt<tm2Detl> PMID:17715336; Htt<tm2Detl>/Htt<+> PMID:17715336
- Slc17a5 (solute carrier family 17 (anion/sugar transporter), member 5): Slc17a5<tm1Lex>/Slc17a5<tm1Lex> PMID:20007460

Identifier: MP:0001407
Parent terms: is a abnormal stride length
